C21-steroid hormone biosynthetic pathway
Rattus norvegicus, Rat Genome Database Pathway Ontology annotations

Those metabolic reactions involved in the synthesis of C21-steroid hormones. Pregnenolone, the first C21 steroid derived from cholesterol, and progesterone, to which pregnenolone can be converted, provide the starting materials for the biosynthesis of C21, C19 and C18 steroid hormones. The C21 class includes glucocorticoids such as cortisol and mineralocorticoids such as aldosterone. Glucocorticoids and mineralocorticoids are collectively referred to as corticosteroids.

Identifier: PW:0000070
Parent terms: is a steroid hormone biosynthetic pathway
Child terms with annotated genes: mineralocorticoid biosynthetic pathway (8); glucocorticoid biosynthetic pathway (11)
Evidence codes: IDA direct assay

Genes annotated directly (2):
- Cyp11b2 (cytochrome P450, family 11, subfamily b, polypeptide 2): IDA PMID:11832364
- Cyp11b3 (cytochrome P450, family 11, subfamily b, polypeptide 3): IDA PMID:7829497

Further genes annotated to more specific terms (10):
- Cyp11a1 (cytochrome P450, family 11, subfamily a, polypeptide 1)
- Cyp11b1 (cytochrome P450, family 11, subfamily b, polypeptide 1)
- Cyp17a1 (cytochrome P450, family 17, subfamily a, polypeptide 1)
- Cyp21a1 (cytochrome P450, family 21, subfamily a, polypeptide 1)
- Fdx1 (ferredoxin 1)
- Fdxr (ferredoxin reductase)
- Hsd3b1 (hydroxy-delta-5-steroid dehydrogenase, 3 beta- and steroid delta-isomerase 1)
- Hsd3b2 (hydroxy-delta-5-steroid dehydrogenase, 3 beta- and steroid delta-isomerase 2)
- Por (cytochrome p450 oxidoreductase)
- Star (steroidogenic acute regulatory protein)
